Organism: Arabidopsis thaliana
Source: AGRIS AtRegNet (part 2 of 5)

DAP-seq targets, PMID 27203113, continued:
AT3G49830, CYP709B1, XTH31, AT3G27910, SDG2, DIC2, AT2G22820, PPI2, CPD, AT1G68710, MYB73, TPPG, AT1G24733, MAT3, AK-LYS1, AT3G17230, AT3G29690, AT5G02930, PAP10, AT4G10925, AT5G47730, AT1G19840, CIP1, DGK7, MYB62,
AT1G19390, PROT2, AT2G32490, MEK1, OFP13, SGR4, AGD9, MAPKKK17, PI4K GAMMA 4, MIPS3, LRL3, AT1G03390, AT5G51680, AT2G25380, AT3G54120, AtIPCS3, AT2G30020, AT4G04296, ARO3, AT3G19540, PIL1, AT1G14010, AT3G02930, AT3G21295, AT4G18255,
AT3G60710, YUC10, AT5G13900, AT1G62370, AT1G68980, AT4G23880, PRPL28, AT3G44330, LSMT-L, AT5G60580, AT3G06335, TBL5, NRT1.8, RVE8, AT5G53592, AT1G53360, NLM1, ATDUF1, GSL09, AT4G16140, LHT2, APC10, ACS2, AT4G09540, AT3G05425,
AT4G07803, AT5G44585, AT5G05430, AT5G04020, AT1G07175, VOZ2, MAX2, AT4G24015, MOT1, AT4G17098, AT4G05380, AT5G03640, AT1G31520, AT4G02360, AT4G38890, UBP6, AT1G07400, AT4G12423, PHT1;1, AT5G38240, AT4G36430, COQ3, AT2G44940, AT4G26120, WAVE5,
RR3, AT1G27190, CYP81F3, LIP1, CSP41A, AT1G47570, AT4G28340, AT3G24518, AT2G43371, RING, LPPepsilon2, LACS4, DAR3, WOX14, AT3G09020, AT4G24060, AT2G01370, RRA3, AT4G38950, AT4G40050, AT3G24640, AT5G13590, AT3G49305, NAP1;3, AT1G61350,
AT1G74120, AT1G32910, PDE327, PIT1, RIC7, AT2G19960, AT5G51980, AT3G22100, NIP6;1, NRPB4, AT1G34420, AT1G02070, AT5G28470, AT2G10610, AT3G44180, AT5G02830, ICU2, AT5G55660, AT5G40110, GTC2, AT3G62310, ChiC, CRCK3, RHA1B, LTP12,
AT2G25070, AT3G61117, AT5G51560, DOGT1, ARP, AT1G31355, XRCC4, LCR73, AT1G06580, AT3G49400, AT1G08125, PRH75, AT3G61160, CSLD2, AT2G35345, TPS2, AT3G47190, AT3G06880, AT4G40020, RSH3, AT1G54220, AT3G55672, AT1G62490, NAC069, PCR1,
KCS20, AER, IDA, PR5K, AT4G10520, AT1G21738, SELT, LIL3:1, DER2.1, AT2G22420, AT3G11402, AT1G29850, AT5G49665, TY1, ROP9, BTI2, AT3G06125, LSM6A, AT1G59710, AT5G65676, ADT1, AGC1.5, AT5G01350, LBD26, UGT72E1,
ZFP5, AT5G10780, AT2G11462, AT1G73350, LPR1, AT3G09385, CYP705A24, AT4G27510, CK1, AT1G33760, AT4G03038, MVD1, AT4G08340, EDA39, CAX5, AT5G18180, CNGC17, AT2G41050, AT3G02420, AT1G02750, PI-4KBETA1, AT2G01130, AT1G54700, AT5G66800, SWEET7,
AT2G25530, AT1G20910, GSTU3, AT4G39830, AT1G07473, NRPB7, AT1G71910, AT4G12150, PDV1, AT1G54385, AT5G03495, AT4G34280, GTR2, SOM, AT1G79520, QWRF6, TPR13, AT3G45630, MGE1, AT1G65070, AT1G56630, AT2G20835, UGT76B1, AT4G14740, WOX10,
CRT1a, AT5G24350, AT2G39415, NAC095, CYT1, AT4G14620, CKX5, AT2G05800, ERF104, ATK1, AT3G58330, CA1, RPA70B, AT3G56390, AT4G08097, XBAT33, NCLPP7, MIR778, AT1G49590, CRU2, MEE34, EDA30, MEF3, AT1G27110, AT4G04410,
AT1G17345, GolS1, EDS5, AT5G46450, AT1G56120, COL4, SIEL, IVD, FLK, LOV1, AT5G58950, AT1G31390, AT3G14260, AT5G15660, AT2G13190, AT3G51190, AT5G53320, MS3, AT1G13480, AT2G37980, AT5G24460, AT3G52800, AT1G17090, AT3G19663, ATB' GAMMA,
MAN1, G2484-1, AT1G27752, ETP2, YUC1, PUM13, HA7, CEV1, SPL2, SPP2, KCS3, AT4G35120, EDA4, AT4G14385, DRP4C, AT2G39530, AT3G51750, PMH2, AT1G12890, AT3G07310, AT4G27220, AT2G31345, AT2G22426, AT2G32415, AT2G25910,
AT2G42060, DL1E, ABCG19, AT2G28490, AT2G05280, AT3G27350, AT1G52330, AT1G76770, AT5G60930, AT3G45200, AT1G57690, AT3G10440, DDI1, AT5G15480, AT1G68180, AT1G48953, AT1G23510, AT2G24130, AT3G19100, DOF4.7, AT1G55550, AT2G33170, AT1G17277, AT5G05040, AT5G15260,
LBD24, MIR391, AT1G28830, NAC047, AT5G02920, TIM9, CYP722A1, AT1G18490, AT4G32360, AT1G63740, AT1G23170, CM2, AT1G74370, PK3, AT5G48540, AT4G02900, AT2G30840, AT1G21150, SDR3, AT4G08949, AT5G62350, EMB3011, AT3G13660, AT2G43140, AT2G18370,
AT4G15670, SCAB1, AT5G37250, PUP1, AT3G47030, AT2G38870, AT5G53742, ANNAT4, AT5G20890, AT5G11830, AT3G48710, CRU3, HXK3, AT1G35535, AT1G55050, AT5G10190, AT5G63020, SCL30A, HCF136, IMPA-1, AT5G67411, BLH11, AT1G11185, UGT76D1, AT5G05350,
AT1G07700, AT4G28890, AT3G14030, AT1G04850, AT1G32090, SYP112, PIL6, AT3G16300, AT3G05755, AT5G39580, AT2G29910, ICK5, AT3G47010, AT1G45246, AT1G22560, AT1G14940, VAB3, RPA70D, AT1G02610, AT5G41860, AT3G17560, AT4G36960, MEE29, AT1G13630, AT2G05360,
AT4G18205, PUB22, AT2G02610, AT1G18735, AT5G10310, AT1G54540, AT5G52272, HDG2, NAK, BGLU44, AT3G20920, ACT8, CDI, AT3G11505, AT2G46170, PLA2-BETA, HMGB6, MYB106, AT2G20350, AT4G11900, AT5G20160, AT3G17152, AT5G54585, AT5G40860, AT5G23370,
AT5G43040, AT5G12000, AT2G41790, PERK8, AT5G24840, CDPK6, LAC11, AT1G13605, AT1G61830, HCD1, AT5G38212, AT3G29786, NDA1, AT3G48860, DRB5, RHS19, LCR36, FMO GS-OX1, AT2G23820, AT5G42010, AT4G11610, LOG2, AT2G22530, AT3G44810, AT1G49490,
EXO70F1, MPK11, AT5G41720, emb2746, AT5G46645, AT1G55546, AT2G02520, MYB36, AT2G23067, AT3G28430, AT3G41979, AT5G07090, AT1G58007, PP2C74, ADF2, AT3G57100, DIN10, AT1G51240, AT1G33550, HEMA2, AT5G23490, AT4G38060, BASS2, AT1G30080, AT1G69420,
AT1G71060, AT5G58610, AT5G46010, AT1G19430, AHP5, AT1G62310, PME44, AT1G29025, ENODL4, AT1G59910, AT4G36808, AT4G06585, AT1G45243, AT4G21300, CAT7, CAD5, PER64, AT2G33390, CYP735A1, AT4G25870, AT5G41774, AT1G53250, AT4G24310, AFH14, AT3G30708,
ASML2, PYL2, LEJ1, ADF1, BOU, AT2G18100, AT5G14495, AT2G46360, XCT, La1, AT5G03230, AT3G58210, AT5G12940, AT1G66180, AT3G42255, ftsh7, MLO7, AT4G27350, AT5G61260, AT3G53050, AT1G43660, CKX7, AT5G49945, AT1G66830, AT5G49120,
PSAH-1, LYM3, AT5G42560, RAD54, VRN1, AT3G48140, TOPP1, WRKY65, AT5G49420, AT3G52030, AT2G47960, AT5G55560, NF-YC7, BETA-VPE, AT5G39030, APPR6, AT4G11300, AT5G14130, AT2G42760, PP2-B12, VPS46.1, AT2G32320, AT3G16280, AT4G20830, AT2G44060,
CTF2B, AT1G20370, AT1G08390, AT4G17260, AT2G21385, scpl26, AT5G64170, RABH1c, AT4G13580, FRUCT5, SPL14, AT5G11930, AT5G52850, JAZ10, AT4G25030, AT2G47330, AT1G72490, BRG1, AT2G04515, AT3G19615, AT1G22980, AT5G65166, AT3G59570, AT5G06750, PGL1,
AT5G52550, ERD10, SOS1, NRPE5, AT5G16800, NAC032, AT4G12740, AT4G36770, AT5G08580, AT5G27771, AT3G25680, AT2G39710, AT1G60560, AT1G25300, AT4G33980, AT5G41660, AT4G11521, AT2G44380, AT1G67460, AT5G54450, IQD30, NRT1.1, TPD1, AT3G01930, CCD1,
WRKY36, AT4G01730, PPOX, AT4G13690, AT1G60010, AT2G41970, AT1G72700, NMD3, HRB1, AT4G27610, AT1G36880, AT1G28260, ZWI, EXO70H1, RALFL4, CHX21, AT4G05018, AT4G30880, AT1G67120, MEE56, PDF2, AT4G05170, AT1G76878, AT1G51310, AT3G60318,
AT3G17500, AT3G23175, AT4G23620, AT5G02060, AT5G51160, JP630, AT2G37070, AT1G32020, AT3G07660, AT5G59450, AT3G29033, AT1G65230, AT3G59455, NRPD4, RR24, AT1G69450, AT3G07620, AT1G57840, AT5G38344, AT4G26620, DIN9, AT3G13674, CHR1, AT3G56310, AT5G58150,
AT1G29120, AT1G16480, AT5G44900, AT1G55470, AT3G55590, AT1G60060, OASA1, AT3G53190, XTH20, AT4G34400, AT1G78190, SNL2, DEG14, AT3G25260, AT4G29735, REF4, PLDEPSILON, AT5G03660, AT1G63150, AT4G01650, GBF2, AT3G51330, MEE49, GUT1, AT3G46370,
AT1G02590, AT3G02960, AT1G28281, AT3G26935, AT5G11560, MYB37, AT3G42100, ACBP5, AT3G49270, AT1G52800, AT2G37880, AT1G10720, PRA1.B2, OASB, SOS4, BGAL5, AT2G42520, AT1G31380, MP, AT2G24750, SPT, FUM1, AT5G54480, MPK15, AT4G00700,
ZIP4, AT2G34620, AT5G51380, AT2G32170, RPS2, AT4G28170, SKIP5, GA2OX6, SCPL45, PRR5, UBQ9, HMGS, AT1G14549, AT4G28080, AT2G47640, AT2G36580, PFL, AT5G26360, AT2G08986, MUB2, TIM10, AT1G11608, AGD13, AT1G28327, AT1G72220,
AT5G01890, AT5G13810, AT1G49800, AT2G15170, TT12, Cand1, AT1G72141, AT3G03700, LDOX, PIR121, NFU2, CNI1, AT4G37820, SYP111, AT1G71530, AT4G14720, PME3, TRIP-1, MUG7, AT5G52690, AT4G09625, KU70, AT1G37120, PSK1, BT2,
AT4G04313, HAG1, UMAMIT37, HSK, ProT3, AT3G27250, AT3G43610, DL1C, AT1G73740, PDF2.1, U1.5, AT1G18810, AT3G10460, ULI3, ABCF2, AT2G04115, scpl28, AT5G64460, SK13, AT3G12840, GLYR2, E2F3, AT1G17010, AT2G05010, AT4G16040,
VAMP725, AT4G03285, AT1G33260, AXR1, CYP78A6, AT3G23090, RHA2A, WRKY31, AT5G25920, AT2G32380, AT4G01245, AT2G19130, MAP2B, SWEET8, AT4G06538, KUP11, PUP14, RS40, AT1G11620, AT5G22788, EXO70D1, MCCB, STH, ASPGA1, AT5G24750,
AT3G28160, SDG14, AT1G29530, PCK1, NAP1;4, AT3G59340, AT5G04010, AT5G08310, EPF1, AT4G21700, AT2G37220, AT2G18630, AT1G05440, CIPK21, RABA2c, NRT1:2, PHT4;6, CCR4, AT4G12275, IRX15-L, BAG6, AT1G53550, AT4G16141, AT3G53640, DGS1,
AT5G35334, AT1G73920, TTL4, OPR2, AT3G56870, NAC103, AT3G59052, AT5G59050, AT2G11135, AT4G31020, AT1G18740, PFK3, AT3G19530, MYC2, AT1G33890, AT2G44920, OTC, AT2G28200, WES1, NFC5, AT5G66530, BZO2H1, AT1G29730, AT1G03457, AT5G35340,
AT2G44040, GulLO1, CAT8, RMR1, SYN4, AT1G38140, AT4G40011, CYP705A27, AT3G63240, ENODL16, WRKY40, AT1G21520, AT4G25250, AT3G59850, LNG1, AT2G46160, GolS2, AT5G15790, AT5G14602, DFR, AT5G61140, AP2, CR88, AT5G17540, AT5G37017,
POR C, AT3G43200, AT2G22460, AT4G03440, AT3G23260, AT5G35798, BUD2, EXO70G1, AT2G31432, THM1, AT2G36860, AT5G19250, AT1G45231, PNP-A, MIR447b, CALS1, AT5G23430, AT5G20940, AT5G49920, AT1G50603, AT3G27360, AT3G56550, AT3G45680, AT1G53370, ERF8,
AT5G59662, AT4G15030, AT3G27500, AT1G26410, AT2G29790, AT2G46375, STS, AT3G58440, AT3G02160, PRP3, AT5G02710, ASIL2, AT1G61370, AT4G24290, AT3G02360, AT1G13000, AT2G37690, ERF10, BRK1, ARR3, AT3G50230, ATTPS6, AT5G17500, AT1G62520, PUP19,
AT4G15390, NGA2, AT1G27695, AT5G35732, PGGT-I, AT1G43675, MTPA1, COX19-2, AT5G56570, AT1G15772, AT5G18750, AT3G13845, TIC40, AT1G78420, UGP1, AT1G32970, AT5G24340, AT3G13662, MAP1B, AT1G52900, AT1G15450, AT5G35631, AT1G70950, TPR3, AT1G73860,
AT3G15090, PRL, AT3G13410, AT5G43740, MC5, AT1G21326, OVA6, AT2G25430, AT1G30925, AT1G04030, ERF53, CLL2, AT2G01008, ERF14, AT1G76330, AT4G14622, AT5G11940, OTP84, CIP8, AT2G10330, PYL10, RLP50, Hsp70-2, AT1G08760, AT3G45690,
AT4G10630, RTFL8, AT5G38550, AT2G27315, PHT4;1, AT1G47400, ATMS1, AT2G05133, SP1L4, AT5G27950, UTR3, UGT71C1, AT2G36930, AT5G02615, AT3G02250, AT1G25530, LCR66, LCR9, AT4G17830, GulLO2, AT4G40070, CYP76C6, AT1G36940, AT4G12090, PHT1;2,
AT2G28690, AT4G14905, AT5G57820, AT1G25400, PAO3, AT5G34847, AT4G20930, ARGAH1, AT5G35760, AT1G77131, HIP1, AT4G36860, AT1G08530, AT1G64680, AT3G07540, AT2G35945, AT1G26940, MUB1, AT3G14100, AT1G70505, KAS III, AT1G52315, AT1G35330, AT3G17225, AT4G16850,
AT2G37990, AT4G24175, AT3G19370, AT5G60290, KAT1, VPS37-1, RABA2D, ORC2, LON2, AT3G46875, CRK11, AT3G29660, AT5G25600, AT3G03855, AT1G27020, AT1G30580, AT1G33200, AT2G03500, AT2G41020, OXA1, CAF1b, ACT11, AT3G26380, AT1G04990, AT4G33910,
AT3G30405, AT1G26240, GLB3, AT3G60647, FH4, AT3G28770, AT2G15840, NCS1, BIK1, AT2G02700, CYP706A3, AT1G18210, AT3G61310, ACAT2, EIL3, AT5G06540, AT3G15480, AT3G42550, GS2, RBCS1A, MIR165a, TET4, AT2G10990, CYP705A9, AT5G11370,
AT4G17910, EXPA9, AT4G34270, AT1G68735, AT5G67350, PSBQ-2, AT5G04250, AT3G33030, PLAT1, PYD4, AT1G24320, LBD35, AT3G54880, AT5G05300, AT1G62010, STP7, HB-3, AT3G48209, AT2G16040, AT2G21200, PIP, AT5G24210, AAP8, AT5G66900, RPL3B,
AT1G28870, CYP707A3, FAB1B, URE, HMA5, AT4G35987, AT5G47430, QWRF7, AT5G03345, PSI-P, AT5G65470, AT1G66450, AT2G40925, AT5G49380, AT3G14330, UBC1, AT2G18162, AT3G33131, AT5G37072, AT3G10430, NUDT9, BBX28, SEC5B, TUA6, KICP-02,
SAP5, AT4G25920, AT3G28040, AT4G37483, AT1G11370, OST1, AT2G21110, AT1G22860, TRM4, AT3G57070, AT3G21965, AT1G47390, AT2G05910, AT2G10300, AT3G55350, AT2G45460, AT5G04960, AT1G75900, GATL3, AT1G03740, AT1G13240, AT4G32030, AT3G44805, AT3G01690, AT1G23110,
COS1, AT5G15080, LOG8, DCP5, AT1G68360, HESO1, AT1G09390, AT5G13400, CSLA02, MEE47, AT1G53350, AT5G67200, AT3G02060, APRL4, AT1G47860, RBP47C', AT1G22570, AT5G06190, AL4, GCS1, AT3G50150, AT5G10770, AT4G19440, MSRA5, AT2G32470,
AT3G04732, AT5G18460, AT1G08240, AT2G01410, CPK9, MIR158a, AT1G26270, NSH3, AT5G60350, AT3G21040, AT1G52180, AT1G77780, AT4G09830, ADF4, AT4G16880, BETAG4, AT1G71210, AT5G32628, COBL7, AT1G17940, GTB1, AT1G70130, BAG3, MEE38, AT3G21470,
B ALPHA, NAC082, EMB2816, AT3G42910, MLO2, AT3G61118, NRPD2B, SDR5, BET10, TIP1;3, AT5G57120, AT4G33590, AT1G56270, AT1G76620, PPa4, NDL2, AT3G57320, LUP2, AT4G18630, AT3G58180, AT5G20310, AT1G34470, AT1G28375, NGA4, AT1G08440,
AT4G24370, TT8, CES101, AT4G29480, AT5G53570, AT4G29120, LBD9, RDUF1, AT5G53500, AT4G07795, AT4G17700, AT4G33760, GA2OX7, AT4G14500, AT4G18823, AT1G57790, AT5G45690, BASL, AT4G09850, AT1G28920, AT4G31790, AT4G11945, AT5G49060, AT1G09176, AMY3,
AT1G71950, AT2G05090, AT2G05752, PAP5, RSZ22, AT3G18640, AT3G22250, AT4G21105, HAM2, AT5G63085, MC7, AT4G21170, AT1G69550, AT3G56030, AT1G50790, AT2G40260, AT1G67250, AT1G77340, NRPA1, AT2G18110, RABA5E, AT4G30490, AT5G28463, AT4G10655, AT3G63400,
AT5G46910, FANCM, AT5G10020, AT5G55350, AT2G30560, AT3G44800, AT2G07210, AT1G77746, PLDDELTA, AT4G03260, RMV1, AT1G32172, AT3G17100, RUB1, AT1G69190, AT4G14746, AFO, CERK1, CLE13, AT5G01849, AT5G16170, AT5G23903, EMB2762, PSAE-1, FUT10,
AT5G01110, AT4G03010, AT5G28894, COR15A, AT1G74410, AT5G19810, EIF4A-III, AT4G36270, AT1G71090, AT3G46860, FHL, MYB3R-3, HAC12, AT4G06744, AT3G56360, AT5G54400, GBF6, AT5G06670, AT5G67455, AT5G08430, AT2G04860, AT3G11640, PKR2, AT4G02550, CCB4,
AGP18, AT1G61600, AT2G44760, AT2G33000, AT1G10650, AT3G05610, NF-YC12, SDH1-2, AT1G76350, AT2G11150, RBL, AT5G36260, PAP9, APM1, VLN2, AT2G39170, KNAT5, AT3G46420, AT4G32530, AT1G57906, CAM2, AT1G64020, AT3G57890, RPP13, AT3G29785,
AT3G44760, AT5G61100, TLP11, AT1G65940, TAF6B, SKIP16, AT5G12930, PDLP2, APRR6, AT5G40510, AT3G10260, EMB2768, EMB2024, AT4G12840, AT3G52460, AT3G49744, DXR, AT4G28460, SPHK2, ABCG1, AT2G47820, AGP15, HMG1, scpl20, AT5G62150,
AT4G19530, ABI2, AT3G61300, AT2G03955, AT2G32870, AT5G59190, DWA2, AT2G05320, IPT9, AT5G03320, AT3G54270, SRS, ATL4, AT1G27290, AT1G65150, AT5G24165, RXW8, BHLH32, AT1G28040, AT3G47040, AT2G40113, AT2G23210, AT5G54090, AT1G06149, PIP5K1,
ATRZ-1A, AT4G02715, AT3G21290, MUG3, AT2G18770, AT5G64870, AT5G41670, MGP, ATI1, NAS4, AT4G25707, RGXT1, AT4G08730, PARP2, AT5G09672, LecRK-I.9, QQT2, PHI-1, AT1G02650, EMB3127, AT2G18270, AT4G30100, AT5G51795, EDA12, PREP2,
AT3G49770, BME3, AT5G57150, PKDM7D, AT5G44090, AT4G31890, WRKY30, AT4G30940, AT1G64330, AT5G01210, ATCES1, AT3G60590, CYP706A4, AT5G08420, IAA8, AT1G18560, AT3G07230, KMS2, AT5G19670, RPN1B, P5CR, ATE1, MAPKKK14, AT1G77640, AT4G10290,
AT2G37035, AT1G49990, AT1G19485, AT2G45220, ORA59, AT1G54200, BCAT3, AT3G60290, AT3G22270, AT5G38565, AT5G50136, AT1G16040, AT1G65810, VSR1, WRKY58, CER2, AT1G15400, AT5G57400, AT4G20080, AT2G37200, AT1G05220, VAR1, BLH3, AT1G50690, AT4G20770,
AT3G42160, AT4G05523, AT1G48810, AT3G13882, AT1G02660, AT5G36937, AT3G57310, AT3G28370, JOSL, AT3G59940, AT4G07560, AT3G52520, AT2G31580, AT1G01130, AT1G55365, SPL5, AT5G47970, AT5G08690, WNK4, AGK2, RPS14, AT5G01030, AT5G67540, AT4G24050, AT4G02320,
KDTA, RGF8, AT1G70720, AT4G27652, AT4G01990, PRP40A, AT2G23710, MTN1, AT3G48900, AT5G38270, HST, AT5G52710, AT1G05061, KU80, AT1G58320, AT1G44120, AT5G10660, IAA10, KT2/3, OEP80, AT3G03350, AT5G41320, GSTU11, AT1G64130, AT5G01075,
ILR2, AT3G51950, AT1G55840, RTL1, NdhU, SCAMP5, ALDH7B4, NTMC2T2.1, AT5G49540, AT4G11350, AT4G02450, PIF4, AT1G54450, AT4G19870, AT5G33330, MYB30, STT3A, AT4G08990, ENODL22, WRKY28, emb1644, AT1G51840, CKI1, AT5G25360, AT5G37360,
ASA1, ABCD1, AT3G17070, AT5G07030, AT3G12150, AT5G64541, ATH13, UGP3, IRT1, AT2G42955, AT1G23230, LRB1, AT1G36750, PP2-B1, AT4G08230, CSK, AT1G76440, AT4G34180, AT1G11572, AT1G22767, AT4G19630, AT1G30920, AT3G50050, AT2G26030, CPFTSY,
AT1G74910, AT5G10460, LECRKA4.1, AT5G60280, AT5G38610, ORP4A, GTE8, ATP-PRT2, AT3G50170, FSD1, SBT3.3, AT1G62550, OPT1, AT1G07830, AT2G24165, CLC-F, AT3G56350, AT1G15800, AT4G19740, AT1G28840, PRA1.G2, AT2G16930, AT1G11670, AT2G40020, AT3G05685,
AT1G26190, AT3G49560, AT5G02330, AT3G53270, GALS3, AT3G06440, AT1G52060, AT4G00895, AT2G03690, MLP34, GASA1, AT1G16000, AT5G49560, AT2G05050, AT2G24791, CYP71B7, AT5G58820, AT3G47543, AT3G01880, OPR3, AT5G34866, AMT2, APY1, AT5G27230, AT3G29140,
AT2G33760, AT1G78860, AT3G33169, AT5G39532, AT5G28235, AT4G18740, RGA1, ETT, VCL1, AT4G36080, YUC5, GAD4, AT5G07730, AT4G16650, AT1G01115, NPY4, AT4G19045, BBX12, AT2G30300, PRT6, AT2G41950, EDA9, SHI, UVH3, AT2G38070,
AT1G73820, ATCRT1, AT4G33700, AT5G61370, AT2G27980, PCFS4, LTA3, MYB84, AT1G05920, AT5G35100, CNGC15, DOF1, AT4G35985, HVA22K, AT4G04632, AT4G16470, RBK2, AT1G51850, AT2G31240, AT1G11240, PSRP2, PUM3, EMB2769, AT1G79740, HDK,
RALFL33, CLASP, AT2G07483, AT1G20580, AT3G45990, AT1G20135, AT4G36230, emb2738, AT4G01270, AT1G43775, AT1G69360, D6PKL1, AT3G06210, AT3G32425, AT3G44050, AT1G76940, HSP1, FAB1A, PTAC18, AT1G73950, AT2G14880, AT2G35850, AT5G47690, AT1G15630, LAG13,
AT1G32763, EXO70H4, MPK19, LAP6, AT1G80030, AT5G11070, AT5G38400, AT1G71070, AT5G61450, AT5G17970, AT4G29780, ARA7, COL5, AT1G20015, EULS3, BIM2, DDB1A, AT4G17280, AT2G11851, AT3G45050, DUR3, KCS15, ATM1, FBD1, RAP2.9,
XRI1, BEN1, SAG101, DRB4, AT3G60965, RPL24A, MS5, AT2G03010, TTG1, ABCB11, PYL7, AT3G22020, AT3G05440, AT3G29000, AT5G20852, AT2G45670, AT1G01390, emb1997, AT3G13437, LBD11, AT2G42650, AT5G53930, AT1G30820, AT4G18815, AT4G14920,
EMB2786, CYP81D1, MIPS2, DJ1D, AT4G25370, AT5G11360, AT4G23000, XTH29, AT2G26270, AT4G34480, AT1G61930, AT1G47705, AT1G03030, IQD13, AAE18, AT2G47390, AG, CYP716A2, AT2G13440, AT2G16240, AT1G07080, VAL3, AT1G48980, AT5G40405, Hop1,
NOXY2, AT2G22760, AT4G11310, AT2G21020, AT1G21670, QWRF2, UGT71D1, AT3G54290, AT4G25225, DAC, AT1G02260, AT4G24110, AT5G03880, AT5G28830, AT5G10920, AT1G09932, AT4G23720, AT1G14710, AT2G11170, AT5G57580, AT4G29260, AT3G30300, VND7, MYB85, RGF1,
AT3G06170, AT4G08695, AT5G05945, PGSIP3, AT1G69890, GSO1, HYD1, AT5G59020, AT5G05010, AT4G26550, AT5G08670, RABA1e, AT4G16030, AT4G15890, AT3G48420, AT1G67130, AT4G28070, MDHAR, AT4G25690, AT5G20045, BCA4, SCRL14, DRM2, AT1G79570, AT5G05830,
NGA1, AT1G09890, AT1G18900, CHX17, AT4G15053, CYP78A10, ATSAC1B, AT1G07460, AT1G03280, DRT112, AT5G64100, AT1G72030, AT3G12030, AT1G19900, AT4G10980, CKA3, PIRL2, AT5G54148, AT5G44720, STI, PSY1R, AT4G30030, ATBET12, AT3G54750, AT5G52390,
AT5G09463, AT5G08460, AT2G19010, AT5G51880, AT3G59110, NAC3, AT3G19323, AT3G09470, AT2G40230, AT2G13910, NdhM, CYP71A20, CRR4, AT4G19940, AT2G26050, AT4G35530, UTR2, CKX3, AT3G17140, UGD3, AT3G05230, AT5G51260, AT2G21500, AT3G42140, RABA5a,
AT5G17270, AT1G62970, AT4G04760, AT5G38810, AT4G33100, AT4G04972, AT1G05136, FAS1, AT1G21550, WRKY35, TCP16, AT5G13380, AT2G05635, EMB2453, SULTR3;1, AT3G16900, AT1G18270, AT2G31130, AT1G52825, AT5G46013, PHYE, AT1G62250, TRZ3, AT1G19115, AT5G56140,
cpHsc70-1, AT5G22090, AT2G47550, AT2G28770, AT4G28440, AT1G47770, AT1G24480, DREB1A, MMT, AT4G20810, AT1G73530, AT1G21010, AT5G60760, ELIP1, AT5G01480, AT3G45850, INO80, AT1G30310, AT1G61960, AT2G29220, XXT5, bZIP7, AT1G55290, AT1G28910, AGD8,
AT2G16270, AT1G55690, AT3G03852, AT2G46495, ACS12, AXR4, RE2, AT4G11393, AT1G70949, AT2G43320, AT4G23470, AT3G29776, GLR1.4, PGAZAT, AT1G67920, AT1G69570, AT5G19050, AT3G60440, AT1G09160, AT3G06630, ETO1, AT1G64490, SCRL25, AT4G21363, CYP72A8,
AT4G20320, CBSX5, AT3G19010, PRP40B, bZIP1, PDF2.5, PMT1, SFR6, ckl12, AT2G26690, PGL2, NHX6, AT3G48660, AT4G04200, AT5G28040, AT4G19370, AT4G06646, QRT3, AT5G57181, AT5G46510, AT2G05410, EXO70H2, AT4G26190, AT1G61270, AT1G51040,
AT1G65481, AT5G38030, MKS1, AT5G11480, AT2G21480, WAT1, AT4G28260, CYS2, UBC10, TTN7, AT1G02360, AT3G04721, AT5G40595, PBE1, AT3G29170, AT1G80930, MIR773a, SIP2, AT5G40270, AT5G50460, CNGC5, AT4G23364, AT4G19190, AIG2L, AT5G21940,
AT2G37820, AT5G23413, AT1G48550, AT5G15300, AT3G53668, AT5G52530, AT5G15980, NRT2.3, bHLH121, AT2G28510, AT5G62760, AMSH2, AZG2, AT3G23930, APD1, AT1G72430, AT2G24395, BZIP28, AT1G11740, sks3, AT2G04490, AT5G57070, AT4G23390, ROS3, AT1G45238,
AT5G37480, AT1G77730, RPN1A, AT4G33060, AT2G10950, AT3G48237, XBAT34, AT1G28940, GL22, AT1G73570, AT2G46940, AT4G31136, AT1G56553, AT5G49500, AT1G48210, AT5G63620, PUB19, AT2G37440, AT3G46600, HDG4, CPK22, BSK10, SCPL19, AT5G61470, AT4G01200,
AT5G05640, OXA1L, PSF2, SYN2, AT4G36680, ZFN1, EIF3G1, AT4G20730, AT5G57040, AT2G04810, AT5G13620, AT4G37240, TRN1, AT2G25280, LUL3, AT4G29560, AT5G34832, WLIM2b, AT1G04555, SERK5, STP4, AT1G04140, AT4G16162, AT5G23890, HK3,
RAPTOR2, AMY1, AT3G28940, AT2G03510, QSOX1, AT1G49230, UBC25, AT1G72250, AT4G24130, AT1G14225, HAC4, AT3G49140, AT3G54780, ARF2, AT3G18560, AT5G33415, AT1G05120, AT3G43402, AT4G01860, WIP5, AT1G08710, AT4G27020, AT5G23340, AT1G79245, BAM3,
AT3G10590, AT2G11320, PROPEP4, GDPD5, AT3G19360, AT1G30280, AT3G22850, CSLA14, MSRB2, ACS9, GSTU8, UGT85A2, MPK9, AT5G49280, AT4G07630, SOL1, CYP81D2, AT1G47370, TRM34, AT3G54800, AT4G16230, CR4, ZF1, ORC4, DUF6,
LUL4, LEA3, AT3G42645, XYLT, AT1G44191, AT5G24490, CID5, VPS26A, ATMPK13, AT1G26900, MYB80, CSLE1, AT5G54062, RLP31, AT2G04680, AT2G22030, G3Pp4, AT3G62570, AT5G23110, AT1G50510, AT2G26810, AT3G59830, AT5G57480, AT5G25050, AHP1,
AT1G76740, PIRL6, AT3G44980, AT1G29160, AT1G55221, AT3G27473, IRX1, AT3G60700, CCX4, TRM3, AT3G25240, MSH3, AT2G36550, AT5G52552, AT3G61810, CYCD3;1, AT5G60000, FLC, AGO3, AT3G07450, AGO6, MIR167a, AT1G79620, OPT6, AGP26,
AT3G62580, AT5G42670, AT2G39630, SECE1, AT1G78330, KEA2, AT2G37160, AT4G26055, AT1G72460, AT2G33850, AT3G14475, AP4.3A, CA2, AAE15, MNP, AT5G18350, AT1G33090, COW1, AT3G58910, AT4G36790, AT4G29990, AT4G25740, AT3G02500, AT5G60710, ZEU1,
AT1G75000, AT4G32110, CLA1, AT1G36495, AT5G65170, AT5G28920, NOF1, AT1G14730, TIF3H1, AT5G07980, AT1G52320, AT5G13500, AGP22, AT2G13940, AT3G06570, WRKY15, AT5G44150, AT5G14510, AT4G28450, AT2G31090, AT1G28970, AT2G18480, AT3G10290, CARAB-AK-LYS, CPN20,
AT4G20800, CAX7, U2A', CLE40, AT1G01100, AT3G48745, PP2-B2, AT3G57900, RAV1, AT1G21440, AT3G48480, AT3G21690, GATA11, AT2G03360, AT2G47500, AT3G05160, AT4G13495, AT4G08867, CESA4, AT4G34730, AT5G19680, ATL3, MYB13, KELP, LAC12,
BRL2, NIT2, BOP2, AT2G31018, AT5G42330, AT1G55160, PTR4, PSBY, AT4G33920, GRXC1, NSP4, AT2G40860, GONST1, AT3G09280, AT1G73230, GPAT6, AT5G42950, AT4G23540, AT3G29635, AT3G01030, SIGE, AT1G76705, LOG4, SIR, AT3G07274,
AT3G50620, EMB2729, GH9C3, EIF4B1, CRK3, AT2G46493, EML1, GLR2.7, ECT8, AT1G77040, DRS1, AT5G10750, AT1G22080, EMB2770, ABCG5, AT3G61200, AZI1, AT4G05080, UPB1, AT5G22280, DRNL, AT4G39838, SBT4.13, UBP21, AT4G18000,
MYB7, HCF164, AT2G45610, CIPK4, AT1G23840, AT1G61260, AT1G55930, AT1G65365, AT2G37670, AT3G02315, EBS1, PKp3, AT2G41380, AT1G64870, AT2G06980, AT3G05920, AT2G03240, ZCF125, AIL6, AT5G07620, AT5G62710, CER9, AT1G68300, AT5G44730, AT3G02890,
CYP710A3, AT1G80620, UMAMIT31, CYP71B19, AT3G44850, PPC4, AT3G44770, BGLU27, AT5G60310, AT1G60640, AT5G54067, AT3G57850, AAE3, AT2G02205, AT2G39640, AT5G05550, AT5G08090, AT3G58410, AT2G21210, AT1G45010, AT3G09410, AT5G10340, LTI65, Hsp70b, AT1G57670,
ATMPK8, AT1G70340, RPS15, AT5G38510, AT4G28740, AT4G22470, AT1G69818, AT4G13615, AT1G49980, PEPR2, AT1G06135, AT1G10455, CBF1, AT5G39790, AT5G57035, PLT2, AT1G30130, AT5G22700, BSK11, AT3G47965, TEJ, MIR166a, AT1G65080, AT5G19090, AT4G06556,
CYCD3;3, AT3G56930, AT3G27845, AT2G07280, AT5G08180, AT1G34280, DCP2, GRP19, AT5G45220, NRT1.7, AT3G04000, AT4G26710, AT3G10880, RPL23AB, CID7, AT5G45510, SCN1, SK11, AT5G48430, IDD5, AT2G03821, PHS1, AT4G08868, FBA4, AT1G60320,
AT4G19970, MYB52, AT5G40320, AT3G50190, ELF9, AT3G45660, ZAC, AT1G55207, RFNR2, AT1G68960, AT4G35940, AT5G24040, pPLAIIIbeta, AT5G07580, AT4G13760, AT3G26910, HEMG2, APRR4, AT2G28450, AT5G43240, AT1G22330, EMB2773, GGPS6, AT4G30872, AT5G06990,
AT2G20010, GAUT6, ARV1, AT4G17690, NIR1, AT3G52510, AT1G12180, HDG10, CMPG2, KCS16, ATG2, AT4G03570, AT4G26920, AT3G57540, CAM9, BPEp, AT3G11920, GATA1, AT1G76670, AT2G01600, XIB, AT1G73490, AT2G14878, AT3G18450, ALATS,
AT1G30550, AT3G23540, CYP83A1, AT5G64590, AT1G68140, AT1G53430, AT1G14330, AT5G54040, FDM1, AT1G43630, VLN4, AGP30, AT1G69790, AT5G35332, AT4G02405, AT5G48510, NPH4, EXO70C2, ENT4, AT1G78730, HSP81-2, AT4G32440, MYB82, AGP2, AR401,
AT1G26660, AT2G18210, AT2G10537, EDA8, MEE62, OTP43, AT1G06480, AT3G44230, PIP5K6, AT5G28491, AT1G54920, AT5G34831, LOG1, AT2G16220, AT1G11170, AT3G52527, AT1G58220, RLP18, AT5G45490, AT1G03290, ERO1, CYCP1;1, AT2G04042, AT2G44410, BEH1,
AT1G22440, AT5G18160, AT5G49090, AT1G65900, AT1G79130, AT5G42440, AT3G19508, AT4G03230, AT4G39230, NYE1, AT2G17340, AT3G42916, HA9, AT1G80570, AT4G06610, AT5G39560, AT4G01515, ABCB4, AT3G04560, AT1G42350, AT1G14455, AT3G13061, AT1G05170, AT2G04865, AT5G42190,
AT3G61410, EIN4, AT3G04140, AT4G27660, TPS8, AT5G49680, AT1G15060, AT3G63450, RLP23, GFAT, CYP86A2, AT5G47800, AT5G13880, AT5G47445, AT4G09950, AT3G43960, AT3G23570, AT4G15610, PEX11B, CYP89A3, AT4G38250, AT5G15700, AT4G03816, UGT72E2, AT3G20030,
ABCG11, AT5G23460, AT5G37330, CPZ, RAX2, AT3G46110, AT3G48980, SSL3, AT1G05577, NAC090, AT1G64910, AT3G22800, AT4G10730, AT1G66553, AT5G12470, AT5G34780, AT3G09330, AT1G70550, GGH1, AT1G66930, AT1G69760, AT1G25390, NRT2.2, AT4G01335, EDA36,
AT5G52670, AT5G35601, AT1G05675, ZAT11, AGL42, TIL2, CIPK20, AT3G42792, AT1G29800, AT4G10390, HA3, AT4G17250, AT3G46170, AT2G25300, CYP83B1, AT4G11230, SCPL12, AT5G59940, AT1G56500, AGD6, NDB1, KCS19, AT5G05190, AT5G42470, SCRL23,
SETH6, AT1G10090, AT5G54720, SULTR4;1, GPX4, RPT2a, DPL1, AT5G54240, AT1G66780, AT4G22230, AT5G52140, AT2G45030, AT5G50890, AT2G03810, NST-K1, AT4G33440, AT3G04960, RAD50, AT3G14060, AT4G15715, ALPHA DOX2, RPS4, UGT71C4, AT5G08390, AGF1,
AT5G02520, AT1G33600, AT5G23180, RAP2.10, AT4G32860, VP2, AT2G40520, CRT1b, AT1G55928, FACE2, HIPP25, AT4G36140, AT3G43826, AT5G27900, AT3G03290, BBX15, AT4G27270, WDR5b, AT1G05060, MAP70-4, AT5G10278, UGT84A4, PAD3, AT5G52620, ENDO5

Transcription factor: WRKY75 (AT5G13080)
